# fibrinogen binding

Organism: Homo sapiens
Source: Gene Ontology annotations
Aspect: molecular function
Evidence codes: IBA biological aspect of ancestor; IDA direct assay; IEA electronic annotation; IMP mutant phenotype; IPI physical interaction

Binding to fibrinogen, a highly soluble hexameric glycoprotein complex that is found in blood plasma and is converted to fibrin by thrombin in the coagulation cascade.

Genes annotated directly (7):
- CDH5 (cadherin 5): enables, IMP PMID:19413351
- THBS1 (thrombospondin 1): enables, IDA PMID:6489349; IDA PMID:6693501
- ITGB3 (integrin subunit beta 3): contributes to, IBA; IEA
- FBLN1 (fibulin 1): enables, IPI with UniProtKB:P02676 PMID:7642629
- ITGA2B (integrin subunit alpha 2b): enables, IEA
- CD47 (CD47 molecule): enables, IDA (occurs in erythrocyte) PMID:22079249
- MFAP2 (microfibril associated protein 2): enables, IEA

Identifier: GO:0070051
Parent terms: is a protein-containing complex binding
